microRNA set: sodium channel inhibitor activity (GO:0019871)
Species: Rattus norvegicus
Database: miEAA, GO Annotations indirect mature

microRNAs (1):
rno-miR-30c-5p
